RTN4R
Homo sapiens, Harmonizome dataset Pathway Commons Protein-Protein Interactions

reticulon 4 receptor. This gene encodes the receptor for reticulon 4, oligodendrocyte myelin glycoprotein and myelin-associated glycoprotein. This receptor mediates axonal growth inhibition and may play a role in regulating axonal regeneration and plasticity in the adult central nervous system. [provided by RefSeq, Jul 2008] (NCBI Entrez Gene Database, 65078)

Link: http://www.ncbi.nlm.nih.gov/gene/65078
Set type: interacting protein
Association: protein-protein associations from low-throughput or high-throughput protein-protein interaction data
Measurement: association by data aggregation

Genes (9):
- RTN4 (reticulon 4)
- MAG (myelin associated glycoprotein)
- OMG (oligodendrocyte myelin glycoprotein)
- RTN4IP1 (reticulon 4 interacting protein 1)
- NGFR (nerve growth factor receptor)
- LINGO1 (leucine rich repeat and Ig domain containing 1)
- TNFRSF19 (TNF receptor superfamily member 19)
- KIAA0319L (KIAA0319 like)
- RTKN (rhotekin)
